Gene group: GINS complex (GINS)
Species: Homo sapiens
Database: HGNC gene groups
Description: References: PMID:17417653, PMID:20070258.
Identifier: HGNC group 931
Parent terms: subgroup of CMG helicase complex

Members (4):
- GINS1 (GINS complex subunit 1)
- GINS2 (GINS complex subunit 2)
- GINS3 (GINS complex subunit 3)
- GINS4 (GINS complex subunit 4)
